peritubular fibroblasts of inner medulla
Mus musculus, Alliance of Genome Resources curated wild-type expression

Identifier: EMAPA:31432
Parent terms: part of inner medullary fibroblast
Aspect: anatomical structure

Genes expressed here (2):
- Prokr1 (prokineticin receptor 1): (TS28, RNA in situ)
- Cfh (complement component factor h): (TS28, RNA in situ)
